group III metabotropic glutamate receptor activity (GO:0001642)
Rattus norvegicus, miEAA, GO Annotations indirect mature

microRNAs (1):
rno-miR-34a-5p
